TAFA chemokine like family (TAFA)
Homo sapiens, HGNC gene groups

References: PMID:15028294.

Identifier: HGNC group 1829

Members (5):
TAFA1, TAFA2, TAFA3, TAFA4, TAFA5
